microRNA set: USP10
Species: Homo sapiens
Database: miEAA, miRTarBase mature

microRNAs (11):
hsa-miR-375-3p, hsa-miR-122-5p, hsa-miR-652-3p, hsa-miR-98-5p, hsa-miR-24-3p, hsa-miR-455-3p, hsa-miR-20a-5p, hsa-miR-92a-3p, hsa-miR-124-3p, hsa-miR-181b-5p, hsa-let-7b-5p
